GO Molecular Function 2018
Organism: Saccharomyces cerevisiae
Source: YeastEnrichr
Each entry lists genes annotated to a Gene Ontology molecular function.

EMG1, RRP8, NOP1, BMT2, BUD23, TRM112, SPB1 (rRNA methyltransferase activity (GO:0008649))
ACF2, SCW10, BGL2, SCW11, SCW4, DSE4 (glucan endo-1,3-beta-D-glucosidase activity (GO:0042973))
TFC8, TFC7, TFC6, TFC4, TFC3, TFC1 (transcription factor activity, RNA polymerase III promoter sequence-specific binding, TFIIIB recruiting (GO:0001004))
YKU70, YKU80, EBS1, EST1, EST2, NOP10 (telomerase RNA binding (GO:0070034))
EMI2, HXK2, HXK1, NGK1, GLK1 (glucokinase activity (GO:0004340))
MPD2, EPS1, EUG1, MPD1, PDI1, ERO1, MIA40 (protein disulfide isomerase activity (GO:0003756))
MPD2, ERV1, ERV2, EUG1, MPD1, PDI1, ERO1 (protein disulfide oxidoreductase activity (GO:0015035))
CDC43, MRS6, RAM2, BET4, BET2 (protein geranylgeranyltransferase activity (GO:0004661))
CSE2, GAL11, SRB2, DAL81, URC2, MED6 (RNA polymerase II transcription coactivator activity involved in preinitiation complex assembly (GO:0001128))
NAB2, SRP54, SRP14, SEC65, RPF2 (7S RNA binding (GO:0008312))
DED1, RPB7, MSS116, TIF3, RPB4, SPT4, SPT5 (single-stranded RNA binding (GO:0003727))
NAN1, RRP5, UTP25, BMS1, TSR1, HCA4, SNU13 (U3 snoRNA binding (GO:0034511))
SHH4, SDH9, SHH3, SDH4, TIM18, SDH2, SDH3, SDH1 (succinate dehydrogenase (ubiquinone) activity (GO:0008177))
POL2, POL31, POL32, DPB3, DPB4 (single-stranded DNA 3'-5' exodeoxyribonuclease activity (GO:0008310))
SNF2, BDF2, BDF1, GCN5, BLM10, RSC4, STH1 (lysine-acetylated histone binding (GO:0070577))
SRO7, SEC9, VPS52, SLY1, VPS54, SEC17, SRO77, SPO20 (syntaxin binding (GO:0019905))
CMK1, RCK2, NNK1, TDA1, MEK1, CMK2 (calmodulin-dependent protein kinase activity (GO:0004683))
SPO14, NPP1, PPN1, NPP2, GDE1, FMP30, APN2, APN1 (phosphoric diester hydrolase activity (GO:0008081))
MMS4, SPO11, MUS81, YEN1, RAD27 (endodeoxyribonuclease activity, producing 3'-phosphomonoesters (GO:0016889))
PIC2, PHO90, PHO91, PHO84, PHO87, MIR1, PHO89 (inorganic phosphate transmembrane transporter activity (GO:0005315))
MRPS18, RPS14B, RPS14A, SSD1, PET54 (mRNA 5'-UTR binding (GO:0048027))
MCM4, MCM5, MCM6, MCM7, MCM2, MCM3 (single-stranded DNA-dependent ATP-dependent DNA helicase activity (GO:0017116))
CSR1, SEC14, PDR17, PDR16, SFH5 (phosphatidylinositol transporter activity (GO:0008526))
ATX2, CCC1, GDT1, PHO84, PMR1 (manganese ion transmembrane transporter activity (GO:0005384))
CCE1, MSH3, MRS1, RAD5, MSH2 (Y-form DNA binding (GO:0000403))
APA1, APA2, NPP1, NPP2, NPY1, DDP1 (nucleotide diphosphatase activity (GO:0004551))
YJR096W, GCY1, GRE3, YPR1, YDL124W, ARA1, ADH6, ADH7 (alcohol dehydrogenase (NADP+) activity (GO:0008106))
KEX2, PRB1, PCP1, NMA111, SSY5, RRT12 (serine-type peptidase activity (GO:0008236))
MMS21, YIH1, LRE1, CKB2, CKB1 (protein kinase inhibitor activity (GO:0004860))
AAD3, AAD10, AAD4, AAD14, AAD15, YPL088W (aryl-alcohol dehydrogenase (NAD+) activity (GO:0018456))
PSO2, EXO1, XRN1, DXO1, RAD27, YSH1, DIN7, RAT1 (5'-3' exonuclease activity (GO:0008409))
SLX4, EXO1, SLX1, YEN1, DNA2, RAD27, DIN7, MKT1 (5'-flap endonuclease activity (GO:0017108))
KEX1, MIY3, CPS1, PRC1, MIY2, ECM14 (carboxypeptidase activity (GO:0004180))
CIN8, KIP3, CIK1, KAR3, SMY1, KIP2, KIP1 (microtubule motor activity (GO:0003777))
CIN8, KIP3, PAC11, SMY1, DYN2, KIP2, KIP1 (ATP-dependent microtubule motor activity, plus-end-directed (GO:0008574))
POP7, POP6, POP8, POP3, POP5, POP4, RPP1, POP1 (ribonuclease MRP activity (GO:0000171))
ROG1, YDL109C, YJU3, YDR444W, MGL2, YDL057W, EEB1, EHT1 (acylglycerol lipase activity (GO:0047372))
PAP1, PAP2, AIR1, AIR2, TRF5 (polynucleotide adenylyltransferase activity (GO:0004652))
ISU2, ISU1, THI4, JJJ3, TRR1, YFH1, TPA1 (ferrous iron binding (GO:0008198))
NCB2, BDF2, BDF1, BUR6, CAM1 (core promoter binding (GO:0001047))
